# motor neuron migration

Organism: Danio rerio
Source: Gene Ontology annotations
Aspect: biological process
Evidence codes: IGI genetic interaction; IMP mutant phenotype

The orderly movement of a motor neuron from one site to another. A motor neuron is an efferent neuron that passes from the central nervous system or a ganglion toward or to a muscle and conducts an impulse that causes movement.

Genes annotated directly (7):
- adgra3 (adhesion G protein-coupled receptor A3): acts upstream of or within, IGI with ZFIN:ZDB-GENO-131003-6, ZFIN:ZDB-MRPHLNO-131003-5 PMID:23821037; IGI with ZFIN:ZDB-GENO-131003-7, ZFIN:ZDB-MRPHLNO-131003-5 PMID:23821037
- nhsl1b (NHS-like 1b): acts upstream of or within, IGI with scrib PMID:21693519; IMP PMID:21693519; IMP PMID:23299976
- prickle1b (prickle homolog 1b): acts upstream of or within, IMP PMID:25769695
- rest (RE1-silencing transcription factor): acts upstream of or within, IMP PMID:25769695
- vangl2 (VANGL planar cell polarity protein 2): acts upstream of or within, IGI with ZFIN:ZDB-GENO-131003-7, ZFIN:ZDB-MRPHLNO-131003-5 PMID:23821037; IMP PMID:23988578; IMP PMID:37815931
- scrib (scribble planar cell polarity protein): acts upstream of or within, IGI with nhsl1b PMID:21693519; IGI with ZFIN:ZDB-GENO-131003-6, ZFIN:ZDB-MRPHLNO-131003-5 PMID:23821037
- cdh2 (cadherin 2, type 1, N-cadherin (neuronal)): acts upstream of or within, IMP PMID:23325758

Further genes annotated to more specific terms (1):
- lhx1a (LIM homeobox 1a)

Identifier: GO:0097475
Parent terms: is a neuron migration
Child terms with annotated genes: spinal cord motor neuron migration (1)
